Organism: Homo sapiens
Source: Harmonizome dataset CCLE Cell Line Gene Expression Profiles
Set type: cell line
Association: gene-cell line associations by differential expression of gene across cell lines
Measurement: gene expression by microarray

High expression (269):
DNAH6, RAB9BP1, TDRD3, UBAP1L, SMIM29, HEXA, NOX4, MME, ABCB5, BEST1, OR2C3, TBC1D7, UNC45A, GPR137B, TRBV24-1, MCTP2, TOMM7, CA14, PLAC4, CABLES1, IGSF11, TMEM120A, GCNT2, MOXD1, CRTC3,
ALG9, HTR3B, TRPM7, ENTHD1, ITPKB, XYLB, LOC100505912, ABCG5, SH3PXD2B, LOC100505498, PRUNE2, TYR, ISG20, CHL1-AS2, ST3GAL4, SNCA, ZNF197, SAMM50, TYRP1, FAM167B, ST3GAL6, GLMP, OCA2, OAZ2, MITF,
IGSF8, STX7, VPS33B, ST6GALNAC3, RAB7A, NAV2, MCF2, SOX6, C16orf95, DTNBP1, PSAP, CHCHD6, LONP2, BACE2, SLC24A1, ICE2, FAM124A, TGFBRAP1, TSPAN10, PPARGC1A, ZNF106, LOC100506459, LRGUK, LINC00488, NR4A3,
PCLO, MFSD12, GPAT4, RAB38, CFAP61, ULK3, CDK2, GYG2, RAB17, DVL3, SLC39A6, CAPN3, LINC00518, WIPI1, SLC67A1-AS, DET1, CD276, ZNF717, SH3BP5, ASAH1, LOC100505592, ROPN1, HDAC8, PRC1, PDIA3,
TRPM1, MLIP, CLCN7, USP8, LINC00520, PMEL, TMED3, FAH, MYO5A, TANGO2, OLIG2, CD63, SNUPN, CREM, MAFF, LOC100505711, TPP1, LINC00589, MESD, ANKRD9, MCUR1, TNFRSF14, RPP14, NPY6RP, XPO4,
TFAP2A, AHCYL1, ABHD6, SPACA3, RENBP, PRP4K, HPS3, IDI2-AS1, VPS53, DCT, ARIH1, PIR, GMPR, CNTN3, RCN2, LINC00473, BTN2A2, TBC1D16, CEACAM1, ARPP19, PLD1, ASIC2, PGM1, ASB4, ZNF208,
MALSU1, GPNMB, BIN3, VPS41, SLC45A2, HYKK, PRKD3, POLG, FMN1, MGAT5B, TRIM63, POFUT3, CRTAP, IFT81, CYSLTR2, QTRT2, TEX41, VPS18, PLEKHO2, SLC25A36, LINC00323, ATP6V1B2, SLC19A2, HTN1, NOL7,
SLAMF9, PARVB, LOC440434, EDNRB, PDE4B, MLANA, NEDD4L, ITGA7, ABL2, EMCN, PNLIPRP3, PNPLA3, ACO2, SCARB1, LAMA1, OSBPL1A, SLC18B1, HMG20B, KCTD7, PAEP, PDE3A, CGGBP1, ZFYVE16, SLC35A5, MORC1,
RASSF3, PDCD7, SLC31A1, SMIM13, LOC285000, SNX1, TMEM60, TPST1, MCOLN1, LOC441666, ATP6V1E1, OR7A5, TPTE2P6, EWSAT1, QPCT, ATP6V0C, HYCC1, LRRC58, SKIC8, B3GLCT, GALNT2, KCNA2, BBS4, UBL3, GPR85,
WDR91, SLC12A1, ATP6V1F, CPAP, IGF1R, PTS, MYLIP, TRAF3IP2, HSPBAP1, C11orf96, EIF4A2, DYRK3, CCL18, DNAJC13, LAMTOR5, SIN3B, TIMMDC1, SLC35B2, NIT2, PRTG, LYST, GMNN, BBS5, LOC100130357, AVPI1,
TYRO3, ADAM11, AP1S2, RHOJ, LINS1, ANKRD54, NEDD9, HEMK1, HPS4, SUCLG2, GPR180, KLF14, SDCBP, STAG3L4, RMP64, MORF4L1, BIRC7, ZNF280D, SETDB2

Low expression (143):
- AKR1A1 (aldo-keto reductase family 1 member A1)
- PRDX1 (peroxiredoxin 1)
- SLC25A38 (solute carrier family 25 member 38)
- EZR (ezrin)
- LOC100130992 (uncharacterized LOC100130992)
- FAIM (Fas apoptotic inhibitory molecule)
- EAPP (E2F associated phosphoprotein)
- C7 (complement C7)
- PRKAR1A (protein kinase cAMP-dependent type I regulatory subunit alpha)
- SHH (sonic hedgehog signaling molecule)
- CACNG7 (calcium voltage-gated channel auxiliary subunit gamma 7)
- CDC37L1 (cell division cycle 37 like 1, HSP90 cochaperone)
- DAW1 (dynein assembly factor with WD repeats 1)
- ARL3 (ARF like GTPase 3)
- PCNX1 (pecanex 1)
- ABHD12B (abhydrolase domain containing 12B)
- BRINP3 (BMP/retinoic acid inducible neural specific 3)
- ODC1 (ornithine decarboxylase 1)
- CCAR2 (cell cycle and apoptosis regulator 2)
- ZNF324B (zinc finger protein 324B)
- TUBGCP2 (tubulin gamma complex component 2)
- PCDH11Y (protocadherin 11 Y-linked)
- CACNA2D3 (calcium voltage-gated channel auxiliary subunit alpha2delta 3)
- SETD3 (SET domain containing 3, actin N3(tau)-histidine methyltransferase)
- PACS2 (phosphofurin acidic cluster sorting protein 2)
- BMAL2 (basic helix-loop-helix ARNT like 2)
- MIA2 (MIA SH3 domain ER export factor 2)
- FUT4 (fucosyltransferase 4)
- CLK1 (CDC like kinase 1)
- TIAL1 (TIA1 cytotoxic granule associated RNA binding protein like 1)
- ZNF483 (zinc finger protein 483)
- CA6 (carbonic anhydrase 6)
- SCNN1G (sodium channel epithelial 1 subunit gamma)
- MUC13 (mucin 13, cell surface associated)
- CREB1 (cAMP responsive element binding protein 1)
- MARCO (macrophage receptor with collagenous structure)
- NAT8B (N-acetyltransferase 8B (putative, gene/pseudogene))
- YY1 (YY1 transcription factor)
- DKFZP434J0226
- IRF1 (interferon regulatory factor 1)
- IGLL3P (immunoglobulin lambda like polypeptide 3, pseudogene)
- CENPBD1P (CENPB DNA-binding domain containing 1, pseudogene)
- SAMHD1 (SAM and HD domain containing deoxynucleoside triphosphate triphosphohydrolase 1)
- RACGAP1P1 (Rac GTPase activating protein 1 pseudogene 1)
- PSMA6 (proteasome 20S subunit alpha 6)
- NAA30 (N-alpha-acetyltransferase 30, NatC catalytic subunit)
- TNFRSF10A (TNF receptor superfamily member 10a)
- LOC442028 (uncharacterized LOC442028)
- MOG (myelin oligodendrocyte glycoprotein)
- ERCC8 (ERCC excision repair 8, CSA ubiquitin ligase complex subunit)
- TIGD1 (tigger transposable element derived 1)
- WNT8A (Wnt family member 8A)
- SLC30A1 (solute carrier family 30 member 1)
- HSBP1L1 (heat shock factor binding protein 1 like 1)
- GIPC2 (GIPC PDZ domain containing family member 2)
- BTF3 (basic transcription factor 3)
- SLC43A2 (solute carrier family 43 member 2)
- PPP1R14A (protein phosphatase 1 regulatory inhibitor subunit 14A)
- NT5C (5', 3'-nucleotidase, cytosolic)
- KISS1R (KISS1 receptor)
- ASCC3 (activating signal cointegrator 1 complex subunit 3)
- IRAK1BP1 (interleukin 1 receptor associated kinase 1 binding protein 1)
- QRSL1 (glutaminyl-tRNA amidotransferase subunit QRSL1)
- CALM1 (calmodulin 1)
- NIM1K (NIM1 serine/threonine protein kinase)
- TRIM41 (tripartite motif containing 41)
- RGS10 (regulator of G protein signaling 10)
- ECI2 (enoyl-CoA delta isomerase 2)
- RFESD (Rieske Fe-S domain containing)
- SHOC2 (SHOC2 leucine rich repeat scaffold protein)
- RP1 (RP1 axonemal microtubule associated)
- UBE2D2 (ubiquitin conjugating enzyme E2 D2)
- NFKBIA (NFKB inhibitor alpha)
- CNOT8 (CCR4-NOT transcription complex subunit 8)
- TRAPPC6B (trafficking protein particle complex subunit 6B)
- KCNJ15 (potassium inwardly rectifying channel subfamily J member 15)
- SNHG15 (small nucleolar RNA host gene 15)
- MTAP (methylthioadenosine phosphorylase)
- HDAC3 (histone deacetylase 3)
- PWWP2A (PWWP domain containing 2A)
- PLXNA3 (plexin A3)
- FIMP1 (fertilization-influencing membrane protein 1)
- CRP (C-reactive protein)
- RIPPLY1 (ripply transcriptional repressor 1)
- PPP2CA (protein phosphatase 2 catalytic subunit alpha)
- C1RL (complement C1r subcomponent like)
- ZFP90 (ZFP90 zinc finger protein)
- NKAPP1 (NFKB activating protein pseudogene 1)
- DSTNP2 (DSTN pseudogene 2)
- VIL1 (villin 1)
- FAM204A (family with sequence similarity 204 member A)
- NUDCD2 (NudC domain containing 2)
- WNT1 (Wnt family member 1)
- SNX3 (sorting nexin 3)
- DNAAF2 (dynein axonemal assembly factor 2)
- FUBP1 (far upstream element binding protein 1)
- SLC38A9 (solute carrier family 38 member 9)
- NETO1 (neuropilin and tolloid like 1)
- PPP4R3A (protein phosphatase 4 regulatory subunit 3A)
- ALKBH1 (alkB homolog 1, histone H2A dioxygenase)
- CSNK1A1 (casein kinase 1 alpha 1)
- LIX1 (limb and CNS expressed 1)
- COL19A1 (collagen type XIX alpha 1 chain)
- ZCCHC10 (zinc finger CCHC-type containing 10)
- USP37 (ubiquitin specific peptidase 37)
- EBF1 (EBF transcription factor 1)
- CATSPERE (catsper channel auxiliary subunit epsilon)
- PTPRE (protein tyrosine phosphatase receptor type E)
- PPP1R7 (protein phosphatase 1 regulatory subunit 7)
- NLRP7 (NLR family pyrin domain containing 7)
- DENND1B (DENN domain containing 1B)
- MCUB (mitochondrial calcium uniporter dominant negative subunit beta)
- SCCPDH (saccharopine dehydrogenase (putative))
- SPOP (speckle type BTB/POZ protein)
- UBE2L6 (ubiquitin conjugating enzyme E2 L6)
- C10orf95 (chromosome 10 open reading frame 95)
- ARRDC3 (arrestin domain containing 3)
- CFLAR-AS1 (CFLAR antisense RNA 1)
- MTO1 (mitochondrial tRNA translation optimization 1)
- NPY2R (neuropeptide Y receptor Y2)
- CAMLG (calcium modulating ligand)
- ANXA2P2 (annexin A2 pseudogene 2)
- CYB5R4 (cytochrome b5 reductase 4)
- ZHX1 (zinc fingers and homeoboxes 1)
- RAB37 (RAB37, member RAS oncogene family)
- TUBD1 (tubulin delta 1)
- ZBTB1 (zinc finger and BTB domain containing 1)
- EIF2S1 (eukaryotic translation initiation factor 2 subunit alpha)
- TMPRSS11B (transmembrane serine protease 11B)
- BRD8 (bromodomain containing 8)
- AP4S1 (adaptor related protein complex 4 subunit sigma 1)
- TRAV36DV7 (T cell receptor alpha variable 36/delta variable 7)
- MTERF4 (mitochondrial transcription termination factor 4)
- CHMP4A (charged multivesicular body protein 4A)
- ARID4A (AT-rich interaction domain 4A)
- SPIC (Spi-C transcription factor)
- CDC42EP4 (CDC42 effector protein 4)
- RBM22 (RNA binding motif protein 22)
- GBP6 (guanylate binding protein family member 6)
- PEX13 (peroxisomal biogenesis factor 13)
- CDC42SE2 (CDC42 small effector 2)
- CUL3 (cullin 3)
- IL13 (interleukin 13)

Gene set: COLO741
disease: carcinoma, colon (Cell Line Ontology, CLO_0002558)
